Organism: Gallus gallus
Source: miEAA, GO Annotations indirect mature

microRNAs (1):
- gga-miR-221-3p

microRNA set: cell population proliferation (GO:0008283)
